NAD+ diphosphatase activity
Arabidopsis thaliana, Gene Ontology annotations

Catalysis of the reaction: NAD+ + H2O = AMP + NMN.

Identifier: GO:0000210
Synonyms: NAD(+) pyrophosphatase activity; NAD+ phosphohydrolase activity; NAD+ pyrophosphatase activity
Parent terms: is a dinucleotide phosphatase activity
Aspect: molecular function
Evidence codes: EXP inferred from experiment; IDA direct assay; IEA electronic annotation

Genes annotated directly (4):
- NUDT11 (nudix hydrolase homolog 11): enables, IDA PMID:19340986
- NUDT2 (nudix hydrolase homolog 2): enables, EXP PMID:15878881; IEA
- NUDT7 (MutT/nudix family protein): enables, IDA PMID:19656905; IEA
- NUDX19 (nudix hydrolase homolog 19): enables, EXP PMID:18815383; IEA

Genes annotated directly: enables, IEA (4):
- NUDT4 (nudix hydrolase homolog 4)
- NUDX1 (nudix hydrolase 1)
- NUDT6 (nudix hydrolase homolog 6)
- NUDT10 (nudix hydrolase homolog 10)
